Gene list: negative regulation of epidermal growth factor receptor signaling pathway (GO:0042059)
Species: Caenorhabditis elegans
Database: WormEnrichr library GO Biological Process AutoRIF
Set type: genes linked to the term through PubMed papers that mention both

Genes (33):
cul-4, egl-38, ark-1, lin-15B, swsn-4, sem-5, lin-29, unc-101, lin-18, sur-2, lig-4, lin-12, lip-1, let-23, lin-15A, egl-17, lin-39, lin-11, sli-1, cdt-2, lin-1, gap-1, let-60, ddb-1, lin-45,
pax-2, cdt-1, lag-2, agef-1, lin-3, cog-1, arf-1, lin-17
